Organism: Rattus norvegicus
Source: Gene Ontology annotations
Aspect: molecular function
Evidence codes: IBA biological aspect of ancestor; IDA direct assay; IEA electronic annotation; ISO sequence orthology; ISS sequence or structural similarity

Genes annotated directly (7):
- Wt1 (WT1 transcription factor): enables, ISS; ISO
- Mbd1 (methyl-CpG binding domain protein 1): enables, IEA; ISO
- Egr1 (early growth response 1): enables, ISO
- Zfp57 (zinc finger protein 57): enables, ISO
- Macroh2a1 (macroH2A.1 histone): enables, IEA; ISO
- Mecp2 (methyl CpG binding protein 2): enables, IDA PMID:16314321; IDA PMID:9038338; IEA; IBA; 1 more
- Zfp445 (zinc finger protein 445): enables, IBA; IEA; ISO

GO term: double-stranded methylated DNA binding
Binding to double-stranded methylated DNA. Methylation of cytosine or adenine in DNA is an important mechanism for establishing stable heritable epigenetic marks.
Identifier: GO:0010385
Parent terms: is a double-stranded DNA binding
